tissue remodeling
Homo sapiens, Gene Ontology annotations

The reorganization or renovation of existing tissues. This process can either change the characteristics of a tissue such as in blood vessel remodeling, or result in the dynamic equilibrium of a tissue such as in bone remodeling.

Identifier: GO:0048771
Synonyms: tissue remodelling
Parent terms: is a multicellular organismal process
Child terms with annotated genes: blood vessel remodeling (19); bone remodeling (27); mammary gland involution (3); connective tissue replacement (3)
Aspect: biological process
Evidence codes: IBA biological aspect of ancestor; IEA electronic annotation; ISS sequence or structural similarity

Genes annotated directly (4):
- TIE1 (tyrosine kinase with immunoglobulin like and EGF like domains 1): involved in, ISS (occurs in jugular lymphatic vessel); IEA
- CYP1A1 (cytochrome P450 family 1 subfamily A member 1): involved in, IEA
- MMP2 (matrix metallopeptidase 2): involved in, IBA; IEA
- MMP14 (matrix metallopeptidase 14): involved in, IEA

Further genes annotated to more specific terms (52):
- NOL3 (nucleolar protein 3)
- GDF5 (growth differentiation factor 5)
- RBPJ (recombination signal binding protein for immunoglobulin kappa J region)
- GNAS (GNAS complex locus)
- PRKACA (protein kinase cAMP-activated catalytic subunit alpha)
- ACP5 (acid phosphatase 5, tartrate resistant)
- HTR1B (5-hydroxytryptamine receptor 1B)
- ELF3 (E74 like ETS transcription factor 3)
- GPR55 (G protein-coupled receptor 55)
- ACVRL1 (activin A receptor like type 1)
- DLL4 (delta like canonical Notch ligand 4)
- GNAQ (G protein subunit alpha q)
- P3H4 (prolyl 3-hydroxylase family member 4 (inactive))
- TNFSF11 (TNF superfamily member 11)
- EDNRA (endothelin receptor type A)
- NPPC (natriuretic peptide C)
- ZNF675 (zinc finger protein 675)
- SRC (SRC proto-oncogene, non-receptor tyrosine kinase)
- BGN (biglycan)
- EPAS1 (endothelial PAS domain protein 1)
- TRAF6 (TNF receptor associated factor 6)
- CCR2 (C-C motif chemokine receptor 2)
- F2R (coagulation factor II thrombin receptor)
- ACVR2B (activin A receptor type 2B)
- NOS3 (nitric oxide synthase 3)
- EFNA2 (ephrin A2)
- TPP1 (tripeptidyl peptidase 1)
- BMPR2 (bone morphogenetic protein receptor type 2)
- PTH (parathyroid hormone)
- SPP2 (secreted phosphoprotein 2)
- PTN (pleiotrophin)
- RSPO3 (R-spondin 3)
- NPR2 (natriuretic peptide receptor 2)
- ADCY6 (adenylate cyclase 6)
- ACE (angiotensin I converting enzyme)
- AGT (angiotensinogen)
- MEF2C (myocyte enhancer factor 2C)
- IL7 (interleukin 7)
- GJA1 (gap junction protein alpha 1)
- RAC2 (Rac family small GTPase 2)
- NFKB1 (nuclear factor kappa B subunit 1)
- HIF1A (hypoxia inducible factor 1 subunit alpha)
- NOTCH2 (notch receptor 2)
- LGR4 (leucine rich repeat containing G protein-coupled receptor 4)
- PTK2B (protein tyrosine kinase 2 beta)
- EPHA2 (EPH receptor A2)
- TGFB1 (transforming growth factor beta 1)
- ATP7A (ATPase copper transporting alpha)
- PTH1R (parathyroid hormone 1 receptor)
- AGTR2 (angiotensin II receptor type 2)
- CAV1 (caveolin 1)
- RAB3D (RAB3D, member RAS oncogene family)
